Organism: Candidozyma auris
Source: Gene Ontology annotations
Aspect: molecular function
Evidence codes: IEA electronic annotation

Genes annotated directly (1):
- CJI97_004456: enables, IEA

GO term: CTP synthase activity
Catalysis of the reaction: ATP + UTP + glutamine + H20= ADP + phosphate + CTP + glutamate.
Identifier: GO:0003883
Parent terms: is a ligase activity, forming carbon-nitrogen bonds
